Set: PMC9746874-DataSheet1.PDF-43-TERF1 TERF1
Species: Homo sapiens
Database: Enrichr library Rummagene transcription factors
Study: PMC9746874
Set type: gene sets mined from supplementary tables of open-access papers
Resource: https://rummagene.com/

Genes (45):
- SLC9D1 (solute carrier family 9 member D1)
- TESC (tescalcin)
- TEX264 (testis expressed 264, ER-phagy receptor)
- TFF3 (trefoil factor 3)
- TFG (trafficking from ER to golgi regulator)
- TFPT (TCF3 fusion partner)
- TGFBI (transforming growth factor beta induced)
- TGFBR2 (transforming growth factor beta receptor 2)
- TGFBR3 (transforming growth factor beta receptor 3)
- TGIF1 (TGFB induced factor homeobox 1)
- TGOLN2 (trans-golgi network protein 2)
- THOC3 (THO complex subunit 3)
- THOC7 (THO complex subunit 7)
- THYN1 (thymocyte nuclear protein 1)
- TIMM10 (translocase of inner mitochondrial membrane 10)
- TIMM17B (translocase of inner mitochondrial membrane 17B)
- TIMM23 (translocase of inner mitochondrial membrane 23)
- TIMM23B (translocase of inner mitochondrial membrane 23 homolog B)
- TIMM9 (translocase of inner mitochondrial membrane 9)
- TIMP1 (TIMP metallopeptidase inhibitor 1)
- TKT (transketolase)
- TM2D3 (TM2 domain containing 3)
- TM4SF1 (transmembrane 4 L six family member 1)
- TM9SF2 (transmembrane 9 superfamily member 2)
- TM9SF3 (transmembrane 9 superfamily member 3)
- TM9SF4 (transmembrane 9 superfamily member 4)
- TMBIM4 (transmembrane BAX inhibitor motif containing 4)
- TMBIM6 (transmembrane BAX inhibitor motif containing 6)
- TMC5 (transmembrane channel like 5)
- TMCC1 (transmembrane and coiled-coil domain family 1)
- TMED10 (transmembrane p24 trafficking protein 10)
- TMED2 (transmembrane p24 trafficking protein 2)
- TMED3 (transmembrane p24 trafficking protein 3)
- TMED7 (transmembrane p24 trafficking protein 7)
- TMED7-TICAM2 (TMED7-TICAM2 readthrough)
- TMED9 (transmembrane p24 trafficking protein 9)
- TMEM102 (transmembrane protein 102)
- TMEM106B (transmembrane protein 106B)
- TMEM123 (transmembrane protein 123)
- TMEM125 (transmembrane protein 125)
- TMEM126A (transmembrane protein 126A)
- TMEM126B (transmembrane protein 126B)
- TMEM139 (transmembrane protein 139)
- TMEM141 (transmembrane protein 141)
- TMEM147 (transmembrane protein 147)
